Phenotype: Anomalous pulmonary venous return
Species: Homo sapiens
Database: Human Phenotype Ontology gene annotations
Description: A developmental defect characterized by abnormal connection of one or more pulmonary veins to the superior or inferior vena cava, the right atrium, or the coronary sinus, resulting in a left-to-right shunt of oxygenated blood.
Identifier: HP:0010772
Parent terms: is a Abnormal pulmonary vein morphology
Child terms with annotated genes: Total anomalous pulmonary venous return (17); Partial anomalous pulmonary venous return (13)

Genes with this phenotype in their diseases (68):
- AFF4 (ALF transcription elongation factor 4): cognitive impairment - coarse facies - heart defects - obesity - pulmonary involvement - short stature - skeletal dysplasia syndrome (OMIM:616368, 1/3)
- BRWD1 (bromodomain and WD repeat domain containing 1): Primary ciliary dyskinesia (ORPHA:244, very rare)
- CCDC39 (coiled-coil domain 39 molecular ruler complex subunit): Primary ciliary dyskinesia (ORPHA:244, very rare)
- CCDC40 (coiled-coil domain 40 molecular ruler complex subunit): Primary ciliary dyskinesia (ORPHA:244, very rare)
- CCNO (cyclin O): Primary ciliary dyskinesia (ORPHA:244, very rare)
- CFAP221 (cilia and flagella associated protein 221): Primary ciliary dyskinesia (ORPHA:244, very rare)
- CFAP298 (cilia and flagella associated protein 298): Primary ciliary dyskinesia (ORPHA:244, very rare)
- CFAP300 (cilia and flagella associated protein 300): Primary ciliary dyskinesia (ORPHA:244, very rare)
- CFAP74 (cilia and flagella associated protein 74): Primary ciliary dyskinesia (ORPHA:244, very rare)
- CIROZ (ciliated left-right organizer protein containing ZP-N domains): visceral heterotaxy 14 (OMIM:621080, 1/17)
- CITED2 (Cbp/p300 interacting transactivator with ED-rich tail 2): atrial septal defect 8 (OMIM:614433, 1/2); Atrial septal defect, sinus venosus type (ORPHA:99105, frequent)
- CLXN (calaxin): Primary ciliary dyskinesia (ORPHA:244, very rare)
- DAW1 (dynein assembly factor with WD repeats 1): Primary ciliary dyskinesia (ORPHA:244, very rare)
- DHCR24 (24-dehydrocholesterol reductase): Desmosterolosis (ORPHA:35107, occasional)
- DLL3 (delta like canonical Notch ligand 3): Autosomal recessive spondylocostal dysostosis (ORPHA:2311, occasional)
- DNAAF1 (dynein axonemal assembly factor 1): Primary ciliary dyskinesia (ORPHA:244, very rare)
- DNAAF11 (dynein axonemal assembly factor 11): Primary ciliary dyskinesia (ORPHA:244, very rare)
- DNAAF19 (dynein axonemal assembly factor 19): Primary ciliary dyskinesia (ORPHA:244, very rare)
- DNAAF2 (dynein axonemal assembly factor 2): Primary ciliary dyskinesia (ORPHA:244, very rare)
- DNAAF3 (dynein axonemal assembly factor 3): Primary ciliary dyskinesia (ORPHA:244, very rare)
- DNAAF4 (dynein axonemal assembly factor 4): Primary ciliary dyskinesia (ORPHA:244, very rare)
- DNAAF5 (dynein axonemal assembly factor 5): Primary ciliary dyskinesia (ORPHA:244, very rare)
- DNAAF6 (dynein axonemal assembly factor 6): Primary ciliary dyskinesia (ORPHA:244, very rare)
- DNAH1 (dynein axonemal heavy chain 1): Primary ciliary dyskinesia (ORPHA:244, very rare)
- DNAH11 (dynein axonemal heavy chain 11): Primary ciliary dyskinesia (ORPHA:244, very rare)
- DNAH5 (dynein axonemal heavy chain 5): Primary ciliary dyskinesia (ORPHA:244, very rare)
- DNAH7 (dynein axonemal heavy chain 7): Primary ciliary dyskinesia (ORPHA:244, very rare)
- DNAH9 (dynein axonemal heavy chain 9): Primary ciliary dyskinesia (ORPHA:244, very rare)
- DNAI1 (dynein axonemal intermediate chain 1): Primary ciliary dyskinesia (ORPHA:244, very rare)
- DNAI2 (dynein axonemal intermediate chain 2): Primary ciliary dyskinesia (ORPHA:244, very rare)
- DNAJB13 (DnaJ heat shock protein family (Hsp40) member B13): Primary ciliary dyskinesia (ORPHA:244, very rare)
- DNAL1 (dynein axonemal light chain 1): Primary ciliary dyskinesia (ORPHA:244, very rare)
- DRC1 (dynein regulatory complex subunit 1): Primary ciliary dyskinesia (ORPHA:244, very rare)
- DRC2 (dynein regulatory complex subunit 2): Primary ciliary dyskinesia (ORPHA:244, very rare)
- DRC4 (dynein regulatory complex subunit 4): Primary ciliary dyskinesia (ORPHA:244, very rare)
- FOXJ1 (forkhead box J1): Primary ciliary dyskinesia (ORPHA:244, very rare)
- GAS2L2 (growth arrest specific 2 like 2): Primary ciliary dyskinesia (ORPHA:244, very rare)
- HES7 (hes family bHLH transcription factor 7): Autosomal recessive spondylocostal dysostosis (ORPHA:2311, occasional)
- HYDIN (HYDIN axonemal central pair apparatus protein): Primary ciliary dyskinesia (ORPHA:244, very rare)
- KLHL20 (kelch like family member 20): neurodevelopmental disorder with early-onset seizures, facial dysmorphism, and behavioral abnormalities (OMIM:621390, 1/14)
- LFNG (LFNG O-fucosylpeptide 3-beta-N-acetylglucosaminyltransferase): Autosomal recessive spondylocostal dysostosis (ORPHA:2311, occasional)
- LRRC56 (leucine rich repeat containing 56): Primary ciliary dyskinesia (ORPHA:244, very rare)
- MCIDAS (multiciliate differentiation and DNA synthesis associated cell cycle protein): Primary ciliary dyskinesia (ORPHA:244, very rare)
- MESP2 (mesoderm posterior bHLH transcription factor 2): Autosomal recessive spondylocostal dysostosis (ORPHA:2311, occasional)
- NEK10 (NIMA related kinase 10): Primary ciliary dyskinesia (ORPHA:244, very rare)
- NME5 (NME/NM23 family member 5): Primary ciliary dyskinesia (ORPHA:244, very rare)
- NME8 (NME/NM23 family member 8): Primary ciliary dyskinesia (ORPHA:244, very rare)
- ODAD1 (outer dynein arm docking complex subunit 1): Primary ciliary dyskinesia (ORPHA:244, very rare)
- ODAD2 (outer dynein arm docking complex subunit 2): Primary ciliary dyskinesia (ORPHA:244, very rare)
- ODAD3 (outer dynein arm docking complex subunit 3): Primary ciliary dyskinesia (ORPHA:244, very rare)
- ODAD4 (outer dynein arm docking complex subunit 4): Primary ciliary dyskinesia (ORPHA:244, very rare)
- OFD1 (OFD1 centriole and centriolar satellite protein): Primary ciliary dyskinesia (ORPHA:244, very rare)
- RERE (arginine-glutamic acid dipeptide repeats): neurodevelopmental disorder with or without anomalies of the brain, eye, or heart (OMIM:616975, 1/10)
- RIPPLY2 (ripply transcriptional repressor 2): Autosomal recessive spondylocostal dysostosis (ORPHA:2311, occasional)
- RPGR (retinitis pigmentosa GTPase regulator): Primary ciliary dyskinesia (ORPHA:244, very rare)
- RSPH1 (radial spoke head component 1): Primary ciliary dyskinesia (ORPHA:244, very rare)
- RSPH3 (radial spoke head 3): Primary ciliary dyskinesia (ORPHA:244, very rare)
- RSPH4A (radial spoke head component 4A): Primary ciliary dyskinesia (ORPHA:244, very rare)
- RSPH9 (radial spoke head component 9): Primary ciliary dyskinesia (ORPHA:244, very rare)
- SMAD2 (SMAD family member 2): congenital heart defects, multiple types, 8, with or without heterotaxy (OMIM:619657, 2/5)
- SPAG1 (sperm associated antigen 1): Primary ciliary dyskinesia (ORPHA:244, very rare)
- SPEF2 (sperm flagellar and cilia associated 2): Primary ciliary dyskinesia (ORPHA:244, very rare)
- STK36 (serine/threonine kinase 36): Primary ciliary dyskinesia (ORPHA:244, very rare)
- TBX5 (T-box transcription factor 5): Holt-Oram syndrome (ORPHA:392, occasional)
- TBX6 (T-box transcription factor 6): Autosomal recessive spondylocostal dysostosis (ORPHA:2311, occasional)
- TTC12 (tetratricopeptide repeat domain 12): Primary ciliary dyskinesia (ORPHA:244, very rare)
- WT1 (WT1 transcription factor): Meacham syndrome (ORPHA:3097, occasional)
- ZMYND10 (zinc finger MYND-type containing 10): Primary ciliary dyskinesia (ORPHA:244, very rare)

Further genes annotated to more specific terms (23):
- ACVR2B (activin A receptor type 2B)
- CDC42 (cell division cycle 42)
- CFAP53 (cilia and flagella associated protein 53)
- CIROP (ciliated left-right organizer metallopeptidase)
- DAND5 (DAN domain BMP antagonist family member 5)
- FOXF1 (forkhead box F1)
- GDF1 (growth differentiation factor 1)
- GPC3 (glypican 3)
- KDM6A (lysine demethylase 6A)
- KDM6B (lysine demethylase 6B)
- KMT2D (lysine methyltransferase 2D)
- MED12 (mediator complex subunit 12)
- MMP21 (matrix metallopeptidase 21)
- MYRF (myelin regulatory factor)
- NIPA1 (NIPA magnesium transporter 1)
- NIPA2 (NIPA magnesium transporter 2)
- NODAL (nodal growth differentiation factor)
- RPS15A (ribosomal protein S15a)
- SMC1A (structural maintenance of chromosomes 1A)
- TMEM260 (transmembrane protein 260)
- TUBG1 (tubulin gamma 1)
- ZFPM2 (zinc finger protein, FOG family member 2)
- ZIC3 (Zic family zinc finger 3)
